Organism: Homo sapiens
Source: ChEA3 tissue library, upper GI
Content: genes co-expressed with the factor in samples of this tissue

Co-expressed genes (300):
FAM90A16, FAM90A3, CUBNP2, FAM90A18, FAM90A19, FAM90A9, STRADBP1, FAM90A14, AP000949.1, FAM90A5, VN1R12P, FAM90A15, RP11-374M1.10, MAGEB16, HNRNPA1P2, TSHB, RP11-613C6.4, RPS24P7, RP11-751K21.1, CICP9, PTTG3P, GLIPR1L1, CBY2, CTB-85P21.1, INS-IGF2,
RYKP1, CTSLP8, RP11-383G10.3, RP11-356M20.2, LRRC74A, RAG1, HNRNPA1P36, RP11-166J5.1, RP13-347D8.7, DDI2, RP11-490K7.1, NPY6RP, ANKRD30A, ARL6IP1, RPL21P6, EFCAB12, ADAM7, DSCR8, TMEM161BP1, RP11-343B5.1, RCOR2, MTND4P26, RP11-383J24.2, TRIM59, NRL,
KCNC1, RPL23AP35, RP11-503N18.5, ZNF98, WFIKKN2, RPL29P12, BRMS1, ZPBP, RP11-215P8.1, ANO4, LGALS1, WDR62, STAP1, BUB1B-PAK6, RP11-309L24.6, MORF4L1P1, PROK2, GABRG1, MROH9, CD180, DCPH1, RP11-492I2.1, CENPF, CDH24, F7,
CKAP5, SGCZ, PTTG1, NHLH2, KIF20A, PALM2AKAP2, GAS2L1P2, DMRTA1, DEPDC1, PRC1, THAP9, CKS2, TROAP, RP1-102G20.2, IFT140, HSP90AA4P, CD40LG, MARCHF7, NFE2L3P1, GALR2, RP11-548K12.6, MMP23A, DTYMK, RPSAP31, HOXB13,
RP11-7F17.1, SACK1D, RFX7, ABCD1, RP11-467M13.3, RPL13AP20, SHISA6, CCNB1, RP11-274B21.1, OR7E162P, FMO6P, RP4-673D20.6, KIF14, ELOBP1, CCNB2, TOP2A, PIMREG, RP11-388B24.4, EYA2, UBE2S, GTF2H4, RP11-361M4.1, BCL3, BEND3P1, CYP39A1,
RUMY4, AHRR, QTGAL, PMP2, RP11-319C21.1, AC006011.4, ZNF852, CDKN3, RPS12P21, PAX1, TNRC18P2, ANKRD36BP1, ZBTB48, CDCA8, TCTA, PRAMEF14, LRRC40, HMGCLL1, SLC25A41, MDGA1, SNX31, RP11-12A20.7, KLK2, PBK, IKBIP,
ZNF850, USP13, ZNF233, R3HDM2P2, RP1-20N18.10, CKAP2, CCNA2, SMC4, KIF11, RP11-317B17.3, KCNJ12, PLK4, ABCA11P, QTRT2, SPECC1, CDC20, PRDM2, ZNF281, MPHOSPH6, FCHO1, GABRA1, NCAPH, MTCYBP3, CACNA1I, ODC1,
ZNF76, RP11-44M6.3, CCDC18, NCAPH2, RAB5B, CEP135, HSPA13, AL596220.1, BCL11B, ZBED8L, XPO4, RP5-1021I20.4, CFAP58, HJURP, ZNF41, VIM, XRCC4, HLA-F, ECT2, GLIS1, AL358852.1, TBPL2, KRTCAP3, NMT2, THRAP3P1,
TPI1P3, TMCO5B, HMMR, ALPK1, LRRC37A9P, H2BC15, CCDC8, VEZF1, RAB6D, CALM2, PCDHGB7, TTC33, CTC-512J14.1, MAMLD1, AC019109.1, ZNF492, LRSAM1, PPP2R2C, KMT2A, RPS4XP14, SLC25A18, ADGRG7, KIF4B, CELF3, MAD2L1,
TNFRSF19, ORC5, CCDC7, SLC71A1, BIRC5, PARPBP, MYBL1, SNX29P1, SBSPON, SSX5, SACK1C, GOLPH3, DLGAP3, RAN, PLPPR4, UBE2C, TMEM74B, ZNF829, DPY19L2P4, NKX6-1, CFAP126, DIAPH3, HLA-V, CDV3P1, CLEC14A,
KRABD5, RP11-481A20.10, ANO6, GAS2L3, AC006445.7, BORCS8, TWIST1, SYT2, CENPA, P4HA2, NT5E, RABEPK, RP1-130L23.1, TREML2, NPM1P2, SSX13P, SUV39H1, CKS1B, ZNF628, PLGRKT, MYT1, AXDND1, ETV7, ELMOD2, C3orf70,
MTCO3P21, KMO, SEPHS1, ARSL, COX8A, ZNF598, GAD1, GRPEL2, PLCXD2, NUCKS1, PTPN9, RPL21P3, PNPLA4, NHEJ1, DOCK11, TAMALIN, TMEM14A, NIPBL, CCDC167, AJAP1, NUP133, RP11-368M16.6, FOXP2, CCDC88A, DOCK3

Transcription factor: INSM2 (INSM transcriptional repressor 2)
